Gene list: MP:0004260 enlarged placenta
Species: Mus musculus
Database: Enrichr library MGI Mammalian Phenotype 2017
Set type: genes associated with a phenotype

Genes (9):
- Grb10 (growth factor receptor bound protein 10)
- Igf2r (insulin-like growth factor 2 receptor)
- Il5 (interleukin 5)
- Lepr (leptin receptor)
- Nrk (Nik related kinase)
- Pdgfra (platelet derived growth factor receptor, alpha polypeptide)
- Plac1 (placental specific protein 1)
- Rtl1 (retrotransposon Gaglike 1)
- Tyrobp (TYRO protein tyrosine kinase binding protein)
